Set: necrospermia
Species: Mus musculus (genes given as human orthologs)
Database: Harmonizome dataset MPO Gene-Phenotype Associations
Description: condition in which spermatozoa in seminal fluid are dead or motionless (Mammalian Phenotype Ontology, MP_0009325)
Link: http://www.informatics.jax.org/searches/Phat.cgi?id=MP:0009325
Set type: phenotype
Association: gene-phenotype associations from phenotyping studies of knockout mice
Measurement: association by various assays depending on phenotype

Genes (7):
CSF1, QKI, PFDN5, TRPV6, CD59, EPHB6, BRWD1
